# PLAG1

Organism: Homo sapiens
Source: miEAA, NPInter mature

microRNAs (16):
hsa-miR-200a-3p, hsa-miR-19b-1-5p, hsa-miR-19a-3p, hsa-miR-4311, hsa-miR-329-3p, hsa-miR-155-3p, hsa-miR-141-3p, hsa-miR-132-3p, hsa-miR-570-3p, hsa-miR-374a-3p, hsa-miR-3161, hsa-miR-603, hsa-miR-212-5p, hsa-miR-548d-3p, hsa-miR-587, hsa-miR-186-3p
